Organism: Homo sapiens
Source: Enrichr library PFOCR Pathways 2023
Set type: genes read from a pathway figure of a published paper
Resource: https://pfocr.wikipathways.org/

Genes (9):
MTOR SLC1A5 SCO2 PTEN TIGAR MYC AKT1 HIF1A GLS

Gene set: PMC4980327 F1
Study: PMC4980327
